microRNA set: mitochondrial unfolded protein response (GO:0034514)
Species: Homo sapiens
Database: miEAA, GO Annotations indirect mature

microRNAs (31):
hsa-miR-192-5p hsa-miR-134-5p hsa-miR-215-5p hsa-miR-24-3p hsa-miR-1297 hsa-miR-335-3p hsa-miR-6513-3p hsa-miR-6855-3p hsa-miR-4439 hsa-miR-4465 hsa-miR-26a-5p hsa-miR-3118 hsa-miR-876-5p hsa-miR-5003-3p hsa-miR-744-5p hsa-miR-6516-3p hsa-miR-498-5p hsa-miR-30a-5p hsa-miR-4513 hsa-miR-3136-5p hsa-miR-214-3p hsa-let-7b-5p hsa-miR-1-3p hsa-miR-3167 hsa-miR-16-5p
hsa-miR-197-3p hsa-miR-331-3p hsa-miR-6857-3p hsa-miR-26b-5p hsa-miR-324-5p hsa-miR-125b-5p
